Organism: Homo sapiens
Source: Enrichr library BioPlex 2017
Set type: proteins that physically interact with the named protein or belong to its complex
Resource: http://bioplex.hms.harvard.edu/

Genes (23):
- AMY1C (amylase alpha 1C)
- ANXA1 (annexin A1)
- BPIFA2 (BPI fold containing family A member 2)
- CRNN (cornulin)
- CST1 (cystatin SN)
- CST2 (cystatin SA)
- CST4 (cystatin S)
- CST5 (cystatin D)
- FASTKD1 (FASTK mitochondrial RNA regulator 1)
- IGHA1 (immunoglobulin heavy constant alpha 1)
- IGHA2 (immunoglobulin heavy constant alpha 2 (A2m marker))
- INTS12 (integrator complex subunit 12)
- JCHAIN (joining chain of multimeric IgA and IgM)
- KIR2DS1 (killer cell immunoglobulin like receptor, two Ig domains and short cytoplasmic tail 1)
- KIR2DS5 (killer cell immunoglobulin like receptor, two Ig domains and short cytoplasmic tail 5)
- KIR3DL1 (killer cell immunoglobulin like receptor, three Ig domains and long cytoplasmic tail 1)
- KIR3DP1 (killer cell immunoglobulin like receptor, three Ig domains pseudogene 1)
- LTN1 (listerin E3 ubiquitin protein ligase 1)
- MUC5B (mucin 5B, oligomeric mucus/gel-forming)
- MUC7 (mucin 7, secreted)
- RABGAP1 (RAB GTPase activating protein 1)
- RHOBTB3 (Rho related BTB domain containing 3)
- ZG16B (zymogen granule protein 16B)

Set: KIR2DS2
